future spinal cord neural crest
Mus musculus, Alliance of Genome Resources curated wild-type expression

Identifier: EMAPA:16163
Parent terms: is a neural crest; part of future spinal cord neural fold
Aspect: anatomical structure

Genes expressed here (10):
- Ahnak (AHNAK nucleoprotein): (TS14, immunohistochemistry) PMID:14516657
- Cdon (cell adhesion associated, oncogene regulated): (TS13, RNA in situ) PMID:10974670
- Dach1 (dachshund family transcription factor 1): (TS13, RNA in situ) PMID:9915577
- Hoxb1 (homeobox B1): (TS13, RNA in situ) PMID:1983472
- Msx1 (msh homeobox 1): (TS14, RNA in situ) PMID:1680043
- Myh10 (myosin, heavy polypeptide 10, non-muscle): (TS14, immunohistochemistry) PMID:9842715
- Myh9 (myosin, heavy polypeptide 9, non-muscle): (TS14, immunohistochemistry) PMID:9842715
- Snai1 (snail family zinc finger 1): (TS13, RNA in situ) PMID:1483390
- Sox10 (SRY (sex determining region Y)-box 10): (TS13, knock-in reporter) PMID:11731238; (TS13, RNA in situ) PMID:16894609
- Sox9 (SRY (sex determining region Y)-box 9): (TS13, immunohistochemistry) PMID:12842915
